Set: hsa-miR-608
Species: Homo sapiens
Database: Harmonizome dataset TargetScan Predicted Nonconserved microRNA Targets
Description: microRNA 608. microRNAs (miRNAs) are short (20-24 nt) non-coding RNAs that are involved in post-transcriptional regulation of gene expression in multicellular organisms by affecting both the stability and translation of mRNAs. miRNAs are transcribed by RNA polymerase II as part of capped and polyadenylated primary transcripts (pri-miRNAs) that can be either protein-coding or non-coding. The primary transcript is cleaved by the Drosha ribonuclease III enzyme to produce an approximately 70-nt stem-loop precursor miRNA (pre-miRNA), which is further cleaved by the cytoplasmic Dicer ribonuclease to generate the mature miRNA and antisense miRNA star (miRNA*) products. The mature miRNA is incorporated into a RNA-induced silencing complex (RISC), which recognizes target mRNAs through imperfect base pairing with the miRNA and most commonly results in translational inhibition or destabilization of the target mRNA. The RefSeq represents the predicted microRNA stem-loop. [provided by RefSeq, Sep 2009] (NCBI Entrez Gene Database, 693193)
Link: http://www.targetscan.org/cgi-bin/targetscan/vert_70/targetscan.cgi?mirg=hsa-miR-608
Set type: microRNA
Association: target gene-microRNA associations predicted using nonconserved miRNA seed sequences
Measurement: association by computational motif search

Genes (754):
TEX35, SPAG11A, SCG2, PIGL, PDPN, SNX20, IFI30, OXT, SLC52A1, ERAP1, NAIP, NME4, ANAPC13, PBLD, NRN1, NOP9, NHERF1, SH3BP4, EIF6, SARDH, SEPTIN9, PLXNB2, CIITA, PCP4L1, PODXL,
PPIA, KLK6, NEUROG3, FCRLA, EGFR, MSLN, ONECUT2, ZSCAN5B, PRPS1, TFAP4, GP6, TWIST2, GNL1, CELF1, ADPRH, SDR42E1, FLOT1, PIWIL3, VAC14, CFAP251, SYT5, TRIM13, CCL21, CKM, SPRY4,
PACSIN1, GATA5, PIWIL4, CAPN6, NEUROD6, MTMR14, MAPK3, MRPL2, PLP2, NPPA, ST14, PELI3, TMEM92, BMP1, ZNF333, ARHGAP23, ZMYND8, HMGXB3, EXTL3, CYP11A1, MYO7B, ADRA1A, INHA, AXL, EBLN2,
MAP3K13, BMP2, LRRC32, RC3H1, PLXNA4, NCBP3, RHOJ, C11orf16, ZNF584, IL23A, ANXA5, PPM1L, KRT5, WIPF3, TMEM150A, KCNS2, SACK1A, TP63, BCAM, FOXI1, SUZ12, CHST14, GFRA3, ADAMTS15, HLA-DRA,
ELOVL1, ITPKB, TMEM198, CENPP, QARS, TMEM253, DDX39A, OTOP2, AZGP1, SYNJ2BP, NAA50, TOM1L2, PRR34, KDM6B, LSMEM2, SFTPA2, SLC5A8, PATZ1, PIAS1, ABCC12, TMEM63B, OVOL2, HSD17B14, KLF15, ASB16-AS1,
AIF1L, CDSN, ERAL1, GLDC, SIDT2, GPC1, VIT, HDAC9, THAP8, LINC03122, ARHGAP27, TOR2A, KPRP, SFTPA1, ELL2, CES4A, HVCN1, PLTP, PCYT1B, DSCAML1, SGSM2, PFKFB3, SLC46A1, TBC1D10B, MEOX1,
SMDT1, MAB21L2, COL15A1, C3orf22, SIX3, SCNN1B, TPM4, CRHR1, TPM2, OSCAR, GNAO1, ZSCAN20, ARL2, SLC6A4, AR, PAX5, CNNM1, BCL2L10, SKAP1, CELF6, NCOA7, SLC8A3, LBX2, RFC2, PRAF2,
BCL2L1, ZNF530, ACTB, SSBP3, S1PR1, ITPK1, CYB561A3, ZNF22-AS1, CD83, COX6B1, NRGN, TRIM62, PIP4K2B, RAB3IL1, ARF3, DBF4B, UST, MAPK8IP2, ACBD4, SZT2, SELENOW, ENTPD2, CYTH4, SYNGAP1, SYNPO2L,
WDR6, CISD3, DDX3Y, PITPNM2, SHF, NISCH, LDB3, C11orf86, GFAP, PML, PROK2, COL6A2, GSG1, COL20A1, RCVRN, ABTB1, ST6GAL1, SMAP1, RAVER1, SLC13A2, IGFL1, ZSCAN2, ARHGAP25, MAP3K2, RND2,
CAMKK2, TENT5B, LRRTM1, DCLRE1C, MYL3, CDC42EP4, ZBTB7B, SPHK1, TEKT4P2, GAST, VWA5B2, WTIP, EHD2, SLC8A2, SH3BP5L, UCN, PGAP2, CAVIN1, GDAP1L1, DPP9-AS1, MSI1, SLX4, MSRB1, TXLNA, HMGA2,
NALF2, PANX2, CDKN1A, CELSR3, COA4, TMEM63C, LINC02909, TNS1, RPS6KA4, RAD23A, TRARG1, KRTAP4-4, ACTR1A, ZNF703, FAM177B, POR, SELENON, PLEKHA7, PHF19, CEACAM19, FZD7, DAGLA, CSGALNACT1, LMNB2, MAN1C1,
STK10, MRPS18A, RORC, MIF, MUCL3, AKNA, RNF185, DLX3, POM121L12, GPS2, CLN3, S1PR4, MAPRE2, TCN2, FAM193A, ZNF275, PRTG, VIPR1, PIGZ, MPDZ, GRIN2D, PRKACA, MAP3K12, LOC100506688, OGDH,
PSCA, PLEKHG5, SOD3, EPN1, SLC25A22, IKZF1, NAV2, SLC27A5, TFE3, PIK3R2, PUM2, KANK2, PLA2G6, XRCC2, NCMAP, CENPB, TMEM181, SPSB4, CELF3, SMG9, PCDHGA1, PCDHGC4, RAX2, FOXA2, PCDHGA7,
TRIM41, PCDHGA6, SYNGR3, TINAGL1, PCDHGA4, SMURF1, RHOF, PCDHGA9, B3GNT2, SORBS3, RNF182, LGALS9C, HLA-DQB1, CALB2, SYNDIG1, PCDHGA5, PCDHGC5, ZBTB7A, PCDHGB3, MFAP2, TSR2, HLA-A, RIN3, A4GALT, CHPF,
DOCK3, RFFL, EPHA8, SCG3, FGD1, ARHGAP35, DDN, STIM1, GABBR1, PCDHGA3, PCDHGA2, PCDHGA8, HCLS1, WNT7B, LMOD1, ZNF614, P2RX2, TRPV6, PDLIM7, PARVB, VAMP2, ZNF195, POLR1D, MYNN, ACADS,
ZBED3, MDFI, ADAMTS10, HOXC4, ARRB1, ZNF771, NUTM2G, PCDHGA12, PCDHGA11, NEURL1B, PCDHGB7, KRT3, PCDHGB2, PCDHGB1, MAP3K3, PCDHGA10, ATP6V1B1, BAIAP3, C19orf84, DPF2, PCDHGB4, UBLCP1, SAP130, PCDHGC3, PCDHGB6,
PCDHGB5, PRKCG, TOM1, VDAC1, CMTM5, ANO2, HSPB6, TCF21, APC2, ZIC2, SLC2A5, CD79B, KCNC4, FRMD1, UBXN6, ITFG2, RNF40, LINGO4, SCRT1, HOXB13, GIPC3, GLRX, DDX39B, CYP2W1, RTN4,
QKI, TMEM52, NRAS, STING1, ZNF385C, USF2, PA2G4, CAPN1, CD86, DIAPH2, POTEF, NR3C1, DVL3, HDAC7, MMP25, WDR1, KCNIP2, SZRD1, MOSPD3, CLEC2L, SLC43A3, FASN, CBX6, MPPED2, SMIM24,
ZDHHC12, ACTC1, LRPAP1, MASP2, HACD3, RANGRF, MDGA1, TEN1, CASKIN1, NXNL1, PRRC2B, S100A1, LHPP, LINC02693, CBX8, ATP5MF, LGALS9, UBAP2L, MID1IP1, JPH1, SPEG, NECTIN2, SLC7A8, HIVEP3, CDHR5,
EPS15L1, ZAP70, PDS5A, CA12, GARRE1, KRT81, SLCO2B1, RFNG, CHRNE, BCL7B, ANKRD28, UGT3A1, MAPK9, ZNF554, ZC3H12A, GFI1B, GHRHR, SP7, ZFR2, CSRP1, TMEM174, NRROS, ANGEL1, TMEM25, LY6D,
MAP4K2, NFYA, KRABD3, TTYH3, C20orf203, C1QTNF8, CDC42BPB, MC1R, CARM1, UBAP2, ACHE, C15orf62, VSX2, FOXN4, FGFRL1, REXO1L1P, HCP5, GRAMD4, CFAP57, TULP3, PTPA, SPNS1, WDR77, TSPAN10, IMPACT,
GP1BB, ADAM22, LRRC47, CTNNBIP1, CCDC39, ZC3H4, EPHB4, CORO2B, CD109, DCAF16, CASR, INPP5E, PTPRN2, SMG1, GUCD1, ELN, KCNK5, SSTR5, GGA1, DLX6, LRRC55, MAPKAPK2, MAPKAPK3, WDR7, CSDC2,
ACSS1, LMAN2L, MAP1B, SLC15A1, BPIFB2, KLF2, IFFO2, ENDOV, NUCB1, ATP2B4, REG4, ZNF529, SECTM1, ANKLE1, TOMM40, POGZ, COPS7A, STX1B, TNPO2, SPATA33, CELSR2, PALM, RER1, ASH1L, SMG5,
NYAP1, FA2H, CACNA1C, SCMH1, ZDHHC8, MARCHF9, AKAP6, SEPTIN6, RS1, ZC3H3, PELI1, H2BW2, SIGLEC10, MCRIP1, DMRT1, ARPC4, SLC48A1, HIP1R, NAPA, TRIM26, MGRN1, CLUH, ARK2N, ID3, OSBPL5,
CACNG2, XKR9, FOXH1, HCFC1, FBXO31, KSR2, C1QTNF1, SPAG11B, C19orf44, ARMC7, MIR1915HG, NME3, RCC2, MPP2, SCRIB, NRG4, PPP2R5C, FGF5, USH1G, TBKBP1, FSTL3, SMARCB1, UNC5C, KCNG1, ADRA2B,
GAREM2, SMG6, TREML4, AGFG2, PRSS33, PLIN4, SH3PXD2A, OTUD5, TP53I3, C19orf53, NSMF, GPX3, WIPF2, ZNF716, FHL3, ARVCF, FAM86C1P, CNN1, NKAIN4, PRX, HSPG2, TERT, ANO6, TPRG1L, VASP,
SCARF2, EIF4EBP1, NXPH3, KLHDC7B, KCTD17, SHROOM4, EEF2KMT, HPCA, KRT32, FCHO1, TMT1A, GNL3L, HSPA12B, GSG1L, LSM12, NOS1, SLC9A4, HELZ2, CARINH, SMYD5, MAP2K5, ASCL1, LRRC10B, PXN, KCTD7,
RAC2, PRRG1, CLCN7, ZNF324, EIF2AK2, LRRC3B, TESK2, IPO13, PFKFB4, INA, UQCC3, GGPS1, GABARAPL1, STEAP3, PLA2G4F, ZNF436, TIMM13, GORASP1, SLC9A1, FAM86B1, FAM234A, CBLN3, SENP6, BORCS8, FOXP4,
XKR5, TMEM255A, SLC7A13, POLR2D, RALBP1, CORO2A, LRFN1, PDE4A, FLNC, ESPNL, TMOD1, ALDH3A1, NKAIN1, TTC31, IGSF1, LRP1, ZNF664-RFLNA, RANBP3, RFLNA, CCND1, STK24, LBH, CBX7, DCAF7, IQGAP2,
ATF7, ELP1, NSD1, TMEM105, FBLN1, NPRL3, CERS3, TTLL12, GRINA, CCL16, ZNF445, RHBDF2, DNAJA3, MTHFSD, CHRNA7, CHRNA2, FADS2, TRAPPC9, ADARB2, THBD, GLIS1, WDFY2, RBM19, AMZ1, PDCD1,
CTNS, COX10, FAM174C, ITGA3
